Gene set: PMC12178829-mmc4.xlsx-Sheet_3-MEG3-KD_Down-ID_AR
Species: Homo sapiens
Database: Harmonizome dataset Rummagene Transcription Factor Associations 2026
Study: PMC12178829
Set type: transcription factor
Association: gene-transcription factor associations from automated text-mining of biomedical literature
Measurement: association by text-mining

Genes (975):
SMG1, PKIB, ZNF852, BCL9L, PI15, REL, SGTB, NCOA2, KRT80, FUT3, PTAR1, EXOC5, LRRC8C, UTP20, ATP8B1, PAXIP1, PPP1R12A, FOXN3, EFNB2, TMEM154, SPATA13, MYO9A, ABHD2, MTBP, ITGB1,
NOP9, SEC23IP, INCENP, URB1, UBR3, UBE4A, XK, FBXL18, BPTF, NIPA2, FKTN, ATXN7, KLHL4, NFATC3, FAM184A, ZBED3, COL12A1, CEMIP2, ETS1, EPGN, IL36G, CHD6, GIT2, SACS, TRIM33,
SMC4, KLHL15, GPSM2, CEP97, ANKRD40, ARSJ, PLK4, TCF12, IQGAP1, GTF2A1, BSPRY, TASOR2, KIF2A, KIAA1671, LOC122539214, KLF7, GK, PDP1, FHOD3, TENM1, SNAP23, XDH, ROCK2, ITGA6, SAMD12,
BCL2L2-PABPN1, TRPM7, SPIN4, SORL1, DLAT, UBR1, TRAPPC10, PLCXD2, KCTD12, OPHN1, WDFY3, TOM1L1, OSBPL11, MGA, PLEKHA5, ZNF460, CERS6, NT5C2, CEP128, PTPN13, MRTFB, LMTK2, DOP1A, NIN, KIF16B,
FDPS, CLIP1, FARP2, ARHGAP21, ANKFY1, PTPRK, PTPRG, ZNF770, ADAMTS6, RINT1, ZNF81, LRP6, PAK3, STK24, FYCO1, ZNF641, SYDE2, PCLO, NCOA3, PJA2, ANKRD18A, NOTCH2NLA, GCOM1, NBEAL1, SECISBP2L,
NBPF3, CDC42BPA, TXNDC5, SNTB2, SYNJ1, TNFRSF11B, NPC1, SRXN1, NTN1, DOCK7, SVEP1, GPR160, SPRR2D, SQLE, FHIP1A, SLC2A12, ZFYVE9, CCNK, ZNF518A, ARHGAP26, SON, ZNF281, PIK3C2A, ANKRD36, ZNF507,
FNDC3B, STOX2, INPP4B, RAB23, PARPBP, HYCC2, NEMF, CEP170, ATAD2, VPS13B, HAUS6, MCTS2, HECTD1, FADS2, SRFBP1, ACACA, ADAM9, APC, ZFP69B, MAGI3, ZNF106, TMTC2, CCSER1, SINHCAF, DYNC1H1,
NCKAP1, PHIP, KIAA0825, ZNF354C, SEMA3A, TCP11L2, DSE, ARFGEF1, DNAJC24, RAB43, EXPH5, PTPRF, FAM111B, ADGRG6, BIRC6, ALG11, INSIG1, ANKIB1, MACC1, FCRLA, HECTD2, LPCAT3, EPB41L4A, ZNF805, HMGCS1,
PLA2G4A, USF3, ZNF704, HOXA6, LRRC8B, RADX, TUBGCP4, KIAA1549, PTPRC, IL13RA2, AKAP12, FSIP2, TRAF3IP3, PRRC2C, PANK3, RFX7, EML5, SYNJ2, FGD6, POM121, SCYL2, MAST4, NEK1, SLC7A6, MYSM1,
RALGAPA2, MBNL3, GRK3, CRIM1, NCOR1, ARL13B, ZNF280C, NCAPG, GAS2L3, ZDHHC20, SLIT2, BLTP3B, CENPE, DIP2B, APPL1, LPP, HEATR5B, SETD7, CDCA7L, PKN2, FOXO3B, PTPN11, CREB3L2, IPPK, FAT4,
SMAD1, SLC4A7, EBLN2, SIX4, MFAP3, AASS, TRDMT1, DCHS2, GVQW3, ARID1A, AKAP11, TNPO1, SMG8, BRWD3, MYEF2, PLS1, ATM, CLDN4, BRIP1, PPARGC1B, SOCS7, AKAP13, UNC119B, MAP4K3, PCSK7,
ULBP3, NHS, RTEL1, CLASP2, NF1, HACE1, CEP350, EXOC7, CCNJ, ASPH, NUP160, CEP295, B3GALNT2, FGF5, PCDHAC2, PLEKHM3, CLIC4, MYH16, GJA3, SMAP1, SH3BP5, RFX3, PCDHA12, ATP7A, ZBED6,
MAN2A2, TMCC3, SGPP2, USP24, RB1, GALNT3, MEGF9, TP53BP1, ZNF827, CHD1, ZNF337, CCP110, PCDHA6, MED13L, LRBA, BCL2, TOPBP1, AP1AR, JAG1, MAP3K20, MCM10, LIPG, B3GNT5, MARCHF1, ANKRD50,
PDXP, SETBP1, SCML2, USP9X, CCDC88A, MAN1A2, HERC3, NEB, ATP13A3, MAP1B, MTREX, MIS18BP1, FAN1, RBM12B, DSC2, SLC10A7, ZNF595, PEAK1, MAN2A1, SGMS2, PCSK6, USP37, ZNF711, PHLPP2, FAM217B,
VCL, RNF31, GALNT4, GPD2, MMP16, APAF1, KIF20B, GRHL1, PTGER4, MYO18A, NFAT5, CSNK1A1, ZNF860, AHNAK2, TLR6, NR2C2, GUCY1B1, MYH15, NBEA, INHBA, SYT1, ERV3-1, COL4A4, MATCAP2, ADAM12,
GALK2, SLC35D1, CAMSAP2, ATXN1L, SATB2, MYCBP2, CEP290, FOXN2, ATP2B4, DENND4C, SELENOI, PPIP5K2, CBL, PAQR3, DNAJC6, ASH1L, OSBPL8, MAP3K21, PABPC4L, TTN, UBASH3B, SVIL, RTKN2, TSTD2, ASCC3,
ATP11B, TXLNG, ZNF892, TMPPE, CD109, BTAF1, GRIP1, DNAH11, FNIP2, COG5, ZNF384, ELOVL6, ADCY7, KDM1B, SERTAD4, DOCK4, DMD, LRP12, ERC1, HELZ, KMT2A, CCDC144A, CUL3, GULP1, DSG2,
KNL1, ZNF236, RPS6KA3, STIL, LTBP2, REV3L, HMGCR, KLK10, ANKRD26, LRCH1, FASN, DMXL2, MIB1, SCHIP1, IL1RAP, ZNF292, HK2, ZNF724, MAT2A, ROCK1, TRRAP, KIDINS220, STX17, LMBRD2, RGPD8,
CKMT2, MYO5A, HMG20A, RELL1, SPIRE1, SCAND3, WWC2, BNC1, ARFGEF2, TMEM182, PPP1R9A, ADAMTS1, NCEH1, ERCC6L2, CAND2, FMNL2, CTSE, BORA, ACER2, RASAL2, FANCI, IREB2, CD274, LRRC58, LHX4,
KIF5B, NALCN, ATAD2B, RYR2, ECT2, TENM3, PEG10, LIFR, DMXL1, ZNF649, MBOAT1, PTPRZ1, LIG4, ZSWIM6, TBC1D8B, SLC16A7, SYTL2, ZDHHC21, VGLL4, NCAPG2, TNIP3, MATN2, PHACTR2, POF1B, HERC1,
MLANA, THBS1, CCDC186, HPS3, EPB41L2, TNKS2, KCNQ5, ARHGAP5, RUMY2, ADGRL2, ITPRIPL2, SDE2, FST, ANKRD61, DLG5, RGP1, SEC24C, CFAP210, DCAF1, E2F8, POMK, STEAP4, HAS3, APCDD1, POLK,
ICE1, HIPK1, ITGAV, PCDHGC3, SLC38A1, VGLL3, EP400, SLC8A1, ADCY3, ALMS1, CENPF, SH3D19, LRRC8E, IKZF4, LGR4, IDH3A, OTUD4, INTS8, SACK1B, CDON, FAM169A, DDHD1, DICER1, MARCHF4, PBRM1,
HSPA4L, ENTPD7, CIP2A, FBN1, EIF2S3B, CDKL1, CCDC121, LYST, IGF2BP3, ANLN, TPPP, TOP2A, MECOM, PTPN22, COBLL1, RAPGEF2, CPEB4, WRN, TGM4, IL7, PADI2, PAG1, ARHGEF35, ST6GALNAC5, DNA2,
HIPK3, ARHGAP11A, DDX3X, SCAF8, COL4A1, IL6ST, TET3, ANKRD44, PMM2, TIAM1, BMP2K, MPP7, PRDM5, MALL, ITGB3, GAN, SPTLC1, ANO1, NCR3LG1, NNAT, OVOL1, ROR1, ABCB10, FAM199X, KLF11,
DYNC1LI2, SMCHD1, RIF1, MKI67, CASP8AP2, ATP2A2, EDEM3, CACHD1, PRKDC, CHD7, M6PR, ACAT2, TSPAN18, GSK3B, TAF4B, SC5D, TNC, DAGLA, KANK4, MINDY2, NBPF26, CFAP418, TPR, IGF2R, ARL5B,
LTN1, USP53, SLITRK4, SASH1, ADAM21, BDP1, EDC4, NEMP1, MTCL1, PM20D2, CEP135, RAPH1, PRKCA, INSYN2B, E2F7, MCM3AP, TENM2, TTF2, N4BP2, BBX, ITPR1, SP4, SLC7A11, CCDC15, MED12L,
CPD, RP2, KAT6A, CLOCK, LIMD1, RUMY1, ZNF551, CHORDC1, CEBPZ, ANAPC1, UBR5, ITPR3, NIPAL1, BUB1, NIPBL, FAM24B, ATL1, CCSAP, ATP11A, P2RY1, KLHL11, NOCT, RECQL, ALDH1L2, ERVFRD-1,
NOTCH2, CRYBG3, ITGAL, SCD, ERI2, CNTF, EPB41, FIGNL1, SKIC3, DOCK9, ZNF510, LEMD3, ARHGEF12, CDH11, IRS1, RAD51AP1, SLC6A6, DMTF1, ZNF525, FANCM, LPIN1, CCDC18, BLTP1, NRIP1, ANKRD36B,
CEP192, ZNF484, LBR, NEDD4, HOMER1, MID2, MYO5B, FLNB, ASXL2, HERC2, KIF14, CELSR1, TRIM36, TNFRSF21, CDKL5, ZDHHC23, LDHAL6A, AIDA, USP22, MAML2, GPR75, MDN1, RASA1, AHCTF1, TSSK4,
SLC25A15, MYBL1, ASAP1, MPHOSPH9, TRUB1, SLC1A3, RO60, TEAD1, TBC1D14, CMTM1, TCERG1, UBE2V1, TRIM2, DCLRE1A, AFG3L2, TMEM170B, ASAP2, SLC36A1, OPN3, SLC16A2, RNF169, ITPR2, VRK2, CPLANE1, LATS2,
DHCR7, UTRN, MTMR6, SBF2, LRP8, HSPG2, PSD3, PCDHAC1, SH3BGRL2, RALGAPA1, DSCAM, URB2, BLTP3A, MUC16, ZDBF2, RBL2, KLK7, ANKRD36C, FBN2, BAZ2B, NHLRC2, ARHGAP42, PHLDB2, CYP51A1, HBP1,
MED13, CGN, STAG1, CHM, MIDEAS, PIGB, DDX21, LEPR, MEF2A, EGFR, ENAH, CENPI, PLEKHH1, ITGA2, RAB11FIP1, BMPR2, ENPP4, CHD9, PCDHGB5, BARD1, ADAM17, MOSPD2, QSER1, PDZD2, CNTRL,
STARD4, MICAL3, WASHC4, GTF2I, SMARCAD1, TENM4, LHX6, NEK4, LTB4R2, CHSY3, FLG, LIMCH1, FER, RAPGEF5, USP34, HEATR1, MMS22L, LONRF1, AFF4, KIF21A, SYNE3, CEPT1, TAOK1, KIF15, FRAS1,
ZNF699, TMEM260, PHC3, SYT14, PDE5A, DNAJC14, DNASE1L3, PNPLA3, TANC1, MBP, SMG6, GNPNAT1, EHBP1, CD2AP, THSD4, ZNF714, LCTL, FAM161A, KBTBD8, CD160, PKP2, VCAN, MTUS1, RIMS2, MCTP2,
EPPK1, FBXO11, ANKRD17, CNOT1, LDLR, OCLN, TLCD4-RWDD3, ACLY, ANK2, ITGA4, JMJD1C, AFDN, KMT2D, NUP153, VPS13A, PIKFYVE, CERS2, LRIG1, MPDZ, CRACD, ARFGEF3, HYCC1, MACF1, DNMT3B, RASEF,
SERPINB2, EEA1, SLC7A1, POLQ, KIRREL1, NRP1, DTWD2, POLR2B, CSGALNACT1, STRN, SLC2A13, UGT8, SCML1, ZNF124, ELF1, ROBO1, KLHL28, DPF3, CYB5R5, SPTBN1, CHML, MKLN1, CLSPN, PTER, ATRX,
PCDHA4, TTBK2, BOD1L1, NBPF8, SDAD1, PWWP3B, CREB5, UHMK1, TRPM6, ASPM, KRIT1, SMC2, TRIO, ADAMTS3, WNK1, PRC1, MICAL2, CDC42BPB, CFAP97, HIVEP1, SASS6, PIK3R1, EHF, WASF3, FBXL14,
NECTIN3, HIPK2, PRSS53, LCOR, MEMO1, ESCO2, ATP10D, TTPA, TBC1D4, IL31RA, ITCH, TAF2, WDR17, SMC1A, ZBTB38, ATG2B, MAP7, NAV3, XPO4, ARL2BP, SHPRH, FAT1, BUB1B, HS6ST2, CAP2,
FNDC3A, DSP, FRRS1, MON2, ITSN2, CEACAM6, NEK7, WDR7, MANEA, MYO10, FRK, ADRB1, FAM135A, SEMA3C, BEND6, RMI1, GOLIM4, CCNE2, HOOK1, ZRANB1, ZSCAN23, ARHGAP29, PDZD8, ERMP1, IGSF3
